Organism: Caenorhabditis elegans
Source: WormBase phenotype annotations

Genes whose perturbation gives this phenotype (10):
- numr-1 (PB1 domain-containing protein): (allele) WBPaper00036303
- ace-1 (Acetylcholinesterase 1): (allele) WBPaper00051284
- abu-6 (Activated in Blocked Unfolded protein response): (RNAi) WBPaper00045960
- abu-7 (Activated in Blocked Unfolded protein response): (RNAi) WBPaper00045960
- abu-8 (Activated in Blocked Unfolded protein response): (RNAi) WBPaper00045960
- unc-32 (V-type proton ATPase 116 kDa subunit a 1): (allele) WBPaper00064400
- abu-15 (Activated in Blocked Unfolded protein response): (RNAi) WBPaper00045960
- gpa-3 (Guanine nucleotide-binding protein alpha-3 subunit): (allele) WBPaper00051284
- acy-1 (adenylate cyclase): (allele) WBPaper00051284
- cho-1 (High-affinity choline transporter 1): (allele) WBPaper00051284

Phenotype: feeding reduced
Animals consume less food than control animals
Identifier: WBPhenotype:0002241
Parent terms: is a feeding behavior variant
